Gene set: decreased circulating levels of thyroid hormone
Species: Mus musculus (genes given as human orthologs)
Database: Harmonizome dataset MPO Gene-Phenotype Associations
Description: reduced concentration of hormones in the blood that are synthesized and secreted by the thyroid (Mammalian Phenotype Ontology, MP_0003351)
Link: http://www.informatics.jax.org/searches/Phat.cgi?id=MP:0003351
Set type: phenotype
Association: gene-phenotype associations from phenotyping studies of knockout mice
Measurement: association by various assays depending on phenotype

Genes (37):
- AKT1 (AKT serine/threonine kinase 1)
- ARRDC3 (arrestin domain containing 3)
- B4GALT1 (beta-1,4-galactosyltransferase 1)
- CAND2 (cullin associated and neddylation dissociated 2 (putative))
- CRYM (crystallin mu)
- CYBA (cytochrome b-245 alpha chain)
- DIO3 (iodothyronine deiodinase 3)
- DUOX2 (dual oxidase 2)
- EDN2 (endothelin 2)
- FOXE1 (forkhead box E1)
- FRK (fyn related Src family tyrosine kinase)
- GCNT4 (glucosaminyl (N-acetyl) transferase 4)
- GHR (growth hormone receptor)
- ITPRID2 (ITPR interacting domain containing 2)
- KLC2 (kinesin light chain 2)
- LEPROT (leptin receptor overlapping transcript)
- LHX3 (LIM homeobox 3)
- MED1 (mediator complex subunit 1)
- NCOR1 (nuclear receptor corepressor 1)
- OAT (ornithine aminotransferase)
- PAX8 (paired box 8)
- PDYN (prodynorphin)
- POMC (proopiomelanocortin)
- RUNX2 (RUNX family transcription factor 2)
- SIRT1 (sirtuin 1)
- SLC16A2 (solute carrier family 16 member 2)
- TG (thyroglobulin)
- THRA (thyroid hormone receptor alpha)
- THRB (thyroid hormone receptor beta)
- TPST2 (tyrosylprotein sulfotransferase 2)
- TRH (thyrotropin releasing hormone)
- TRHR (thyrotropin releasing hormone receptor)
- TSHR (thyroid stimulating hormone receptor)
- TTR (transthyretin)
- UCP1 (uncoupling protein 1)
- VGF (VGF nerve growth factor inducible)
- WDR37 (WD repeat domain 37)
